Gene set: Staf
Species: Homo sapiens
Database: Harmonizome dataset MotifMap Predicted Transcription Factor Targets
Description: zinc finger protein 143.  (NCBI Entrez Gene Database, 7702)
Set type: transcription factor
Association: target gene-transcription factor associations predicted using known transcription factor binding site motifs
Measurement: association by computational motif search

Genes (196):
ABCB8, ACADVL, ACHE, ACOX1, ADO, AFG1L, AHSA1, AKR1A1, ALDH16A1, ARHGAP44, ARMC9, ASXL1, ATG4C, BORCS7, BRS3, C19orf67, C8orf44, C8orf44-SGK3, CASZ1, CCDC117, CCDC126, CCDC28A, CCNT2, CCP110, CDC40,
CDC45, CDK16, CEP97, CFAP70, CFAP95, CHMP4B, CLK2, CLP1, CNIH4, CNTD1, CTF1, DCUN1D4, DDX47, DLEU1, DLG5-AS1, DLGAP4, DNAJC10, DNAJC16, DPM3, DTX2, DYNC1I2, EFCAB12, EIF4G1, EIF5A, EML6,
ERAL1, ESPL1, FAM217B, FEM1A, FNTB, FTSJ1, GALM, GATAD2A, GBF1, GMPR2, GTF2H4, GTPBP8, HEXIM2, HIGD2A, HSBP1, HSP90B1, HYAL3, IFT74, ITCH, JARID2, KANSL1-AS1, KBTBD8, KIF11, KIF20A, KIF20B,
KPNB1, LAMTOR2, LIN37, LOC100130987, LOC730183, MAD2L1BP, MAP2K6, MAP3K10, MARS1, MAU2, MFSD11, MGA, MGME1, MIR125B1, MIR99B, MITF, MOSPD2, MRPL42, MRPL48, MRPL54, NCOA3, NDUFAF5, NEK11, NOL11, NOP56,
NUP205, NUTF2, PBRM1, PHACTR3, PHF13, PLK1, POLR2A, POLR2B, POLR3E, POM121C, POP1, POR, PRCC, PRORP, PSMA3, PSMD3, PTDSS2, RABGAP1L, RAD51, RAD51C, RALBP1, RASSF1, RBL2, RBM5, RIBC1,
RIOX1, RLIG1, RNF10, RNF43, RNU4ATAC, RPL35A, RPL7L1, RPLP2, RPP21, RPS26, RPS28, SAMD12-AS1, SCNM1, SDCCAG8, SERPINI1, SF3B2, SGSM3, SIPA1L3, SKP2, SNRNP70, SNX1, SON, SPTBN1, SRSF11, SUFU,
SUZ12, TBC1D8B, TCEAL1, TCEANC2, TCTA, TFAM, THAP11, THOP1, THTPA, TIMM21, TIMM22, TLE4, TM9SF4, TMEM109, TMEM208, TMEM214, TMEM43, TMEM63B, TMOD3, TMTC3, TOGARAM1, TOMM40, TRAPPC13, TRUB1, TSC22D2,
TSLIG2, TTC1, TXLNA, UBA1, UBL7-DT, UBTD1, UBXN8, USP35, USP5, VASP, VEZT, WASHC4, XPOT, YPEL3, ZMIZ1, ZNF451, ZNF568, ZNF691, ZSCAN2, ZSCAN20, ZSWIM9
